PMC7940873 F7
Homo sapiens, Enrichr library PFOCR Pathways 2023

Study: PMC7940873
Set type: genes read from a pathway figure of a published paper
Resource: https://pfocr.wikipathways.org/

Genes (48):
TNFRSF1B IRF1 CXCL10 YWHAQ-PS3 MAP3K8 CSF1 EFNA2 TRIB3 MMP9 FGF1 PIK3R1 CREB1 CCL12 YWHAQ MAPK14 CREB3 RPS6KA5 RBL2 PKN1 CCL20 RIPK1 CSF2 CXCL1 MAPK10 MAP2K7
EPO TNFRSF1A CEBPB FGF16 CCL2 JUNB ICAM1 MAP2K4 BIRC3 SOCS3 CXCL3 THBS2 FAS CXCL2 EPOR JUN VTN MAPK12 RELA RPS6KB2 ATF4 RIPK3 EDN1
